Disease: Encapsulated Thymoma
Species: Homo sapiens
Database: DisGeNET, all sources
UMLS: C1333383
Class: Neoplastic Process

Score below 0.1, mostly text-mined (8):
IFI27, PSMD9, ZNRD2, DCTN6, TMED7, TICAM2, TMED7-TICAM2, H3P23
